Relations of Homo sapiens UFD1 in curated interaction databases, through Pathway Commons

UFD1 interacts with A2M (IntAct/BioGRID) [PMID 21900206]; ACP3 (BioGRID) [PMID 28675297]; ADORA1 (BioGRID) [PMID 33961781]; ADRB2 (BioGRID) [PMID 23798571]; AGR2 (BioGRID) [PMID 30575818]; AMFR (BioGRID) [PMID 17681147, 32614325]; ANAPC2 (IntAct/BioGRID) [PMID 21900206]; ARMC1 (BioGRID) [PMID 26344197]; ARPC5L (BioGRID) [PMID 26344197]; ASNS (BioGRID) [PMID 26344197]; ASPSCR1 (BioGRID) [PMID 18775313]; ATF1 (BioGRID) [PMID 26344197]; ATG9A (IntAct/BioGRID) [PMID 28514442, 33961781]; BIRC5 (BioGRID) [PMID 16322459]; BRD4 (BioGRID) [PMID 32416067]; BTRC (BioGRID) [PMID 24429874]; CAP1 (BioGRID) [PMID 26344197]; CAV1 (BioGRID) [PMID 24089527]; CCNF (BioGRID) [PMID 36114006]; CD2AP (BioGRID) [PMID 26344197]; CFL1 (BioGRID) [PMID 26344197]; CFTR (IntAct) [PMID 36012204]; CHM (IntAct) [PMID 19615732]; CHMP2A (BioGRID) [PMID 26040713]; CLRN2 (BioGRID) [PMID 33961781].
UFD1 interacts with CNGA4 (BioGRID) [PMID 33961781]; DCUN1D1 (BioGRID) [PMID 26344197]; DEGS1 (BioGRID) [PMID 26186194]; DHX15 (BioGRID) [PMID 26344197]; DPH5 (BioGRID) [PMID 26344197]; EFTUD2 (BioGRID) [PMID 28515276]; ENTREP3 (IntAct/BioGRID) [PMID 28514442]; EP300 (BioGRID) [PMID 33742100]; ERLIN2 (BioGRID) [PMID 17502376]; ETNK2 (BioGRID) [PMID 33961781]; EZH2 (BioGRID) [PMID 24457600, 36517590]; F13A1 (IntAct/BioGRID) [PMID 21900206]; FAF1 (IntAct/DIP/BioGRID) [PMID 18775313, 21645854, 21914798, 23293021, 26389662, 28443643]; FAF2 (IntAct/BioGRID) [PMID 18775313, 26389662]; FLNB (BioGRID) [PMID 26344197]; FUS (BioGRID) [PMID 26344197]; GARS1 (BioGRID) [PMID 26344197]; GET4 (BioGRID) [PMID 33961781]; GFAP (BioGRID) [PMID 34079125]; GLUL (BioGRID) [PMID 28320958]; GZMK (BioGRID) [PMID 20876349]; HERC5 (BioGRID) [PMID 34147029]; HMGB1 (BioGRID) [PMID 26389662]; HMOX1 (BioGRID/HPRD) [PMID 18544348]; HSPB1 (IntAct/BioGRID) [PMID 25277244].
UFD1 interacts with HTT (IntAct/BioGRID) [PMID 25959826, 32814053]; HUWE1 (BioGRID) [PMID 25147182]; IFITM3 (IntAct/BioGRID) [PMID 30833792]; IFT56 (BioGRID) [PMID 26389662]; IFT74 (BioGRID) [PMID 26389662]; IGHM (IntAct/BioGRID) [PMID 21900206]; IMMP2L (IntAct/BioGRID) [PMID 31617661]; ISG15 (BioGRID) [PMID 34599178]; ITPR1 (BioGRID) [PMID 17502376]; KBTBD4 (BioGRID) [PMID 33417871]; KCNK16 (BioGRID) [PMID 26186194]; KDELR1 (BioGRID) [PMID 33961781]; LDHA (BioGRID) [PMID 26344197]; LRRK2 (IntAct/BioGRID) [PMID 24510904]; MAP3K1 (BioGRID) [PMID 25260751]; MAPRE1 (BioGRID) [PMID 34079125]; MAPT (IntAct/BioGRID) [PMID 26269332, 35063084]; MAS1 (BioGRID) [PMID 33961781]; MASP1 (IntAct/BioGRID) [PMID 21900206]; MIB1 (BioGRID) [PMID 31462741]; MOV10 (BioGRID) [PMID 22658674]; MTMR12 (BioGRID) [PMID 26344197]; MYC (BioGRID) [PMID 29467282, 30415952, 36424410]; NEDD8 (BioGRID) [PMID 35831314]; NFKBIA (BioGRID) [PMID 24248593].
UFD1 interacts with NGFR (IntAct/BioGRID) [PMID 21900206]; NMD3 (BioGRID) [PMID 35831314]; NPLOC4 (IntAct/DIP/BioGRID/HPRD) [PMID 11574150, 15371428, 16322459, 17202270, 18586029, 18775313 and 12 more]; NSFL1C (BioGRID) [PMID 18775313, 26344197, 26389662]; NUB1 (BioGRID) [PMID 24019527, 35831314]; NUBPL (BioGRID) [PMID 26389662]; P2RY6 (IntAct/BioGRID) [PMID 30833792]; PALS1 (IntAct) [PMID 33845483]; PAPOLA (BioGRID) [PMID 26344197]; PDCD4 (BioGRID) [PMID 22863883]; PIK3CA (IntAct/BioGRID) [PMID 18230642, 18624398]; PLEKHA4 (BioGRID) [PMID 31091453]; PLS3 (BioGRID) [PMID 26389662]; PPHLN1 (IntAct/BioGRID) [PMID 21900206]; PPIB (BioGRID) [PMID 35831314]; PPP1R15B (BioGRID) [PMID 29599191]; PRKACA (BioGRID) [PMID 31477623]; PSMD2 (BioGRID/HPRD) [PMID 18544348, 21571647]; PSMD7 (BioGRID) [PMID 22939629]; PTPRF (BioGRID) [PMID 26344197]; RAE1 (BioGRID) [PMID 19615732]; RDX (BioGRID) [PMID 26389662]; RECQL4 (BioGRID) [PMID 29229926]; RNF185 (BioGRID) [PMID 32614325]; RNF43 (BioGRID) [PMID 34702444].
UFD1 interacts with RTCB (BioGRID) [PMID 26344197]; SACM1L (BioGRID) [PMID 35271311]; SELENOS (BioGRID) [PMID 15215856]; SEM1 (IntAct/BioGRID) [PMID 24811749]; SEPTIN11 (BioGRID) [PMID 35831314]; SH3KBP1 (BioGRID) [PMID 26344197]; SKP2 (BioGRID) [PMID 21571647]; SLC16A11 (IntAct) [PMID 28666119]; SLC17A2 (IntAct/BioGRID) [PMID 28514442, 33961781]; SLC22A15 (BioGRID) [PMID 33961781]; SLC2A2 (BioGRID) [PMID 33961781]; SLC6A5 (BioGRID) [PMID 33961781]; SNX1 (IntAct/BioGRID) [PMID 21900206]; SPCS3 (IntAct/BioGRID) [PMID 30021884]; SPRTN (BioGRID) [PMID 23042607]; STIP1 (BioGRID) [PMID 26344197]; SUMO3 (BioGRID) [PMID 26344197]; SUZ12 (BioGRID) [PMID 24457600]; SV2C (IntAct/BioGRID) [PMID 28514442, 33961781]; SVIP (BioGRID) [PMID 17872946]; TAF1C (IntAct/BioGRID) [PMID 21900206]; TGFBR2 (BioGRID) [PMID 28443643]; TIAM2 (IntAct/BioGRID) [PMID 21900206]; TMEM31 (BioGRID) [PMID 33961781]; TMEM62 (BioGRID) [PMID 26186194].
UFD1 interacts with TMUB1 (BioGRID) [PMID 35961308]; TP53 (IntAct/BioGRID) [PMID 21900206]; TPT1 (BioGRID) [PMID 28846114]; TRIM14 (BioGRID) [PMID 29053956]; TRIM67 (BioGRID) [PMID 36215168]; TRMT1L (BioGRID) [PMID 35831314]; TTC27 (BioGRID) [PMID 26344197]; TXLNA (BioGRID) [PMID 22939629]; UBA1 (IntAct) [PMID 25260751]; UBAC2 (BioGRID) [PMID 26389662, 33961781]; UBC (IntAct/BioGRID) [PMID 16004872, 17550899, 18775313, 23314748, 28190767, 34642328]; UBE2N (IntAct/BioGRID) [PMID 22939629, 25260751]; UBE2V1 (IntAct) [PMID 25260751]; UBE3A (BioGRID) [PMID 22939629]; UBL4A (IntAct/BioGRID) [PMID 19615732]; UBQLN2 (BioGRID) [PMID 33277362]; UBXN1 (IntAct/BioGRID) [PMID 18775313, 35831314]; UBXN10 (IntAct/BioGRID) [PMID 18775313, 26389662]; UBXN6 (BioGRID) [PMID 19275885]; UBXN7 (IntAct/BioGRID) [PMID 18775313, 26389662, 35831314]; UBXN8 (IntAct/BioGRID) [PMID 18775313]; UNC45A (BioGRID) [PMID 22939629]; USP13 (IntAct/BioGRID) [PMID 19615732, 21571647]; VARS1 (BioGRID) [PMID 33961781]; VCP (IntAct/DIP/BioGRID/HPRD) [PMID 15371428, 16234241, 16525503, 16822850, 17872946, 18199748 and 24 more].
UFD1 interacts with VCPIP1 (IntAct/BioGRID) [PMID 19615732, 26389662]; VPS33B (BioGRID) [PMID 22939629]; YOD1 (BioGRID) [PMID 19818707]; ZRANB1 (BioGRID) [PMID 33853758, 35944360].
UFD1 is in a complex with FAF1 (IntAct) [PMID 11740563, 12847084, 14681455, 17202270, 22232657, 23226521 and 3 more]; FAF2 (IntAct) [PMID 14681455, 22232657, 28819009, 35408984, 36825201]; NEDD8 (CORUM) [PMID 24019527]; NPLOC4 (IntAct/CORUM) [PMID 10811609, 11740563, 12847084, 14681455, 17202270, 18775313 and 11 more]; NUB1 (CORUM) [PMID 24019527]; SEC61B (CORUM) [PMID 15215856]; UBXN1 (IntAct) [PMID 14681455, 18775313, 33712450, 36825201]; UBXN7 (IntAct) [PMID 14681455, 22466964, 28274878, 36329031, 36825201]; VCP (IntAct/CORUM) [PMID 10811609, 11740563, 12847084, 14681455, 15215856, 17202270 and 11 more].